Organism: Homo sapiens
Source: Enrichr library Rummagene kinases
Set type: gene sets mined from supplementary tables of open-access papers
Resource: https://rummagene.com/

Genes (16):
CCND3, CCND1, CCND2, CALM3, E2F5, BTRC, CDK6, CCNB3, E2F3, CHEK1, CALML4, CDKN1A, CCNE2, CALM1, CAPN2, ATM

Set: PMC7425605-12964 2020 624 MOESM2 ESM.docx-0-AKT3 AKT3
Study: PMC7425605
